# WAY-301244

Organism: Homo sapiens
Source: Probes & Drugs

Targets (4):
- ALDH1A1 (aldehyde dehydrogenase 1 family member A1): biochemical pActivity 4.42
- HPGD (15-hydroxyprostaglandin dehydrogenase): biochemical pActivity 4.55
- HSD17B10 (hydroxysteroid 17-beta dehydrogenase 10): biochemical pActivity 4.5
- KDM4E (lysine demethylase 4E): biochemical pActivity 4.65
